Organism: Mus musculus
Source: MSigDB 2026.2.Mm, Mammalian Phenotype Ontology

Members (204):
Card11, Cd19, Unc13d, Prkdc, Slc6a4, Ciita, Dock8, Elmo1, Cd274, Ttll11, Pax5, Npy1r, Ikzf1, Cimap2, Nckap1l, Lgals2, Nedd4, Ptpn22, Nfkb1, Bhlhe40, Cpap, Lepr, Stat1, Cd79b, Tom1l2,
Rorc, Mta1, Epm2a, Il6st, Itgad, Cox14, Gk5, Tnfaip3, Tap2, Cdkn2a, Siglec1, Myct1, Ifnar1, Gmds, Sh2d1a, Spta1, Ebf1, Ccr2, Cd38, Ncf2, Smcr8, Foxp3, Asb7, Dll1, Rgs3,
Abcg1, Trib2, Ifi44, Nrbp1, Syk, Mtor, Apbb1ip, Bcl11b, Cxcr2, Pdcd1lg2, Hmgn5, B4galt3, Arhgef1, Bmf, Pik3r1, Cpm, Snap25, Cog6, Hbs1l, Tnfrsf1a, Fbxo7, Psmb11, Ncoa3, Pank2, Pnp,
Zap70, Dicer1, Sgsm1, Pepd, Xrcc5, Casp8, Ctsl, Tnf, Nup210, S1pr1, Rag1, Dnajc11, Zbtb7b, Pik3c2a, Hoxc13, Tnfrsf9, Dock2, Lgr5, Spata31f3, Inpp5d, Tnfrsf21, Jak3, Usp17lc, B4galnt3, Adrm1,
Ebi3, Sh2b3, Btbd3, Wdr41, Fnip1, Pitx3, Pla2g2d, Bcl11a, Itgam, Clec4g, Stk4, Cd8a, Cd4, Dclre1c, Mpzl2, E2f1, Bcl2l11, Aldh1l2, Ppp3cb, Rasgrp1, Il2rb, Nrde2, Spred1, Duoxa2, Spns2,
Prkcb, Blnk, Cd22, Tmem127, Dusp5, Dcaf5, H2-Aa, Itk, Rras, Tmprss6, Nfkb2, Krt1, Rac2, Lag3, Cd74, Slco4c1, Tbx21, Zbtb1, Mettl5, Tnk2, Stat5b, Dbn1, Crtam, Parp1, Nlrp1a,
Clip2, Fgl1, Cd8b1, Il2, Foxp2, Bach2, Ppp5c, Lair1, Sox8, Dck, Ptpn6, Atm, Nmt1, Ube3c, Havcr1, Dnajc3, Plcg2, Itgal, Hells, Bcl3, Rel, Ccr4, Pip4k2c, Gpr15, Diaph1,
Prmt3, Themis, Cdk6, Klk10, Nxn, Tg, Sik3, Akap9, Cd3e, Ctla4, Agtpbp1, Snrnp40, Bbc3, Tcf12, Lig4, Arl4d, Vav1, Sgpl1, Ptprc, Dpp4, Col3a1, Ifng, Ighg2c, Kif15, H2-Ab1,
Dcaf15, Lmbr1l, Prkch, Klhl6

Gene list: MP_INCREASED_CD8_POSITIVE_ALPHA_BETA_T_CELL_NUMBER
greater number of the regulatory subset of T lymphocytes that are involved in MHC class I restricted interactions
Exact source: MP:0008078
